Organism: Homo sapiens
Source: RegNetwork

Targets (1):
- UBQLN4 (ubiquilin 4)

Regulator: SCAF1 (SR-related CTD associated factor 1)
